PMC5668942-supp Gr.216721.116 Supplemental Data S2.xlsx-Adipose Viscera IR-TE-DPYSL3 INSR
Homo sapiens, Enrichr library Rummagene kinases

Study: PMC5668942
Set type: gene sets mined from supplementary tables of open-access papers
Resource: https://rummagene.com/

Genes (1527):
MX1 TNFRSF12A EIF4G1 CWC15 SLC7A8 STIM2 COX7A1 TMEM218 CCRL2 TMEM123 GPT DDB2 CYRIA NIT2 MFSD2A GPRC5B VCP VCL BIRC3 TMCC3 ALOX5 CHN1 TPM2 PDE2A SCPEP1
MIS18BP1 CPNE8 GSAP COG1 PCGF5 CTTNBP2 KPTN CACNB1 IFRD1 PRPF8 RAB6B ALDOA HIVEP3 UAP1 CFD MKNK2 BCL2L1 IVNS1ABP PTPN13 ECHDC2 GAA NAB2 PRKAR1A IFRD2 HNRNPH3
GABRE WDFY2 SMAD3 CLIP4 C2CD2 CPSF3 STAM2 TBX2 PLAT SETX TREM1 CBLB GCLC PALLD CANT1 ACVR1C LGI4 DTNA GPR17 HSPH1 RPRD1B ZNF516 PRRT2 L3HYPDH IDE
NDRG4 GOLIM4 KDM7A MOB2 MAP3K7 ARHGEF40 LAMB1 ADCY7 ARL1 AJUBA ISLR TRMT44 HOXB6 ARGLU1 MAOA ATP5F1EP2 BCOR GDPD3 NIN LIPE ADAMTS2 ADHFE1 TF MCF2L WNK1
ABCA6 CLMN SPSB3 TAMALIN ZNF518B PLSCR1 SCHIP1 NLRC5 TCAP HAUS4 CDIP1 CRHBP OXLD1 ATP13A3 DHRS13 USP36 STIMATE CAPN2 TMEM260 ACSL1 SLC20A2 NFKBIL1 FAAP100 HMCES EIF2B4
ENTPD6 MTFR1 STARD13 CABP1 OSBPL7 CELF2 NRP2 ATRN TMCC1 COG5 ULK2 LRRC75B CACNB3 COL6A1 CCDC51 ASPH MSL1 NEK9 SCAMP2 FBXO31 ANKS6 DIPK2A NPR1 RIN3 CLN5
FAIM2 ZRANB2 NSD1 NOTCH4 CFP BSCL2 PLXNB2 SREBF2 PLXNB1 HDLBP SIX5 SCO2 DKC1 RAI2 TSPAN9 ANAPC2 ALAD SMC6 MIDEAS UNKL NUDT14 LYST OGT RIPK2 CTTN
SERPINF2 MTCH1 NECAB3 MLLT3 BRD10 MDP1 CGGBP1 FILIP1 MMP2 WDR11 SYNJ1 CHI3L1 DYRK1B SBNO2 CHD1 DUT SPSB2 PPARG C1QTNF7 GPAA1 PHPT1 DOK3 RGS19 GLCE PREX1
CCDC149 HAPLN3 P4HTM MFGE8 MEOX1 DAAM1 NCK2 NLRP1 ERN1 CPSF6 PPP1R16A BATF3 BCCIP JMJD8 TEPSIN CDK20 NFATC3 GBP3 LRRC32 GALNT2 THOP1 PPFIBP2 ACOT8 WASF3 MDK
RBM26 RASGRF2 AMOTL1 KTN1 HOXD3 PPP3CB PRKAG2 EBNA1BP2 LRP1 COQ9 ITGA1 ADAMTS1 PRDM2 CEMIP2 ARHGEF17 RUNX1 IFI27L2 SERTAD2 GPAM PARP16 ZBTB22 ARHGEF11 MTR AKAP8L TBX3
IGF1 METTL25B PIK3R1 MARK1 CAPG DCLK1 HIPK1 BAIAP2 SCYL1 HSPG2 CBLL1 PIGQ GTF3A POR FBXL15 AP2S1 KCNIP3 NEMP1 TRIB2 ZBTB47 APMAP POGK NAA30 DAB2 LARP6
RPTOR RETREG1 DHX37 PPP2R1A PER3 EEPD1 SPINT2 IQGAP1 NUDT8 FMC1-LUC7L2 ARID2 MTRF1 VIPR1 ERICH1 STK38L DDAH1 CLDND2 CLK4 SLC29A1 KRT5 JAM3 BRD8 SH3BGRL3 TGM2 MKLN1
TMEM201 TMEM8B LPCAT4 ERF ADGRD1 TNFSF8 ATP10D POLR3E MAPKAPK3 PLEKHG6 CTDSPL TFPI2 MTURN DTX1 STK32C SNRNP25 TGFBR2 GOLM1 PKP1 POLR3H BAZ2A ZNF608 CALCRL UBXN4 BORCS5
IGFBP3 HCFC1R1 AKT1S1 GDPD5 GMNN ITPR1 SLC52A2 LRIG1 RNF146 COASY MAP4 EZR NR4A3 DCXR HDHD5 SIL1 RNPEP FERMT2 CNTNAP1 THEMIS2 METTL3 CHKA ALDH4A1 HDAC7 FGGY
POSTN RBM33 IRF8 ACVR2A NFYA AFDN TNRC6B IMP3 ZNF275 GALNS RELA SLC22A17 ORAI3 SLC15A4 LTBP4 ABCA8 MED23 INTS3 PDK2 RIN1 SLC25A40 PHF23 DPM2 THOC1 USP11
CEP350 IQCJ-SCHIP1 HSBP1 SYNGR1 CCDC82 YPEL4 CPA1 SRA1 MIIP COL27A1 FXYD1 STX3 ERLIN1 ATAT1 FAT1 CLK1 GRK5 DYRK2 MIDN CRLF1 GORAB HMGXB4 SCRN2 MYOM1 NUDCD3
CREM COL1A2 ALDH3A2 CEP164 ARAP3 GLIPR1 ADAMTS9 SEMA6A RIPOR1 MAGED1 IGSF10 ATP2B4 CNOT12 MBNL3 MAX STEAP3 GSK3B PIGK AVPR2 SLC38A1 NPHP4 CDS2 HK3 WHRN TET2
TNFRSF4 NFKBIZ ZC3H18 UBXN11 LDLRAD2 IL1R2 ABCA7 PIK3R3 GPATCH2L CAV1 PDE5A WWP2 P2RX1 PDE4D SMTN ASPHD1 DDRGK1 ELOA VAMP1 CTSF LVRN USP40 ARL6IP6 TMEM214 REEP5
RUSC1 BCAT2 PTGDS STRIP1 IL18RAP UBE2E1 FBLN2 KEAP1 ARMCX4 LUC7L3 HYI ANGPTL2 IPO13 ACTC1 FASTKD4 GBP1 TPD52 TFF3 RAPGEF4 P4HB TOLLIP DNAJB4 ACAD8 MAPRE2 NTM
URI1 METRN SPON2 CLSTN3 ITGB3BP WDTC1 ZNF385A ATP8A1 CAPN7 TANC1 AGTR1 DNAJA4 AGRN NFIA FGF13 TRIM41 NR3C2 MIEF1 HTRA3 OGA LYNX1 CCDC174 TCEA3 DUSP23 REV3L
MX2 AIMP1 BSDC1 TXNIP LGALS3BP POFUT2 ABLIM1 C1QTNF12 NDUFAF6 IGSF9 TPO SREBF1 FMR1 SEC24C EXOC3L1 BCAR3 FBXO32 RCCD1 RGL2 ARHGAP10 RASAL3 RSPO1 DRC11 TMEM184B SNED1
VASP KAZALD1 BAHD1 DDX41 MYBL1 RTKN RGS3 SEPTIN1 ARHGAP17 PLXDC2 MTRR CEMIP PTS APBB1 DAZAP1 SLC27A3 PJA2 CTNNBIP1 GIGYF2 SHMT2 UBTF DERL1 RB1 PPP3CC RASSF4
GUK1 SPOCD1 MPZL2 TCEA2 GIMAP4 STRN4 MTUS1 OXA1L NR4A2 KLC1 LUC7L TMBIM1 SIPA1 HNRNPLL DRAP1 ARRDC2 ARHGAP24 SKIC3 ACLY PPP1CB FBXL6 HSD17B4 AKT1 DDX24 CABLES1
ABCC3 DCAKD PTK2B SAMSN1 CCDC50 LAS1L CEP290 DCUN1D5 CEP63 XBP1 SLC10A3 MITD1 SPTBN1 FMC1 LRSAM1 CD2BP2 STON1-GTF2A1L PELO PARP2 BCHE CNST AKAP8 HSDL2 MT2A PDLIM3
NDRG2 APBB2 GAREM1 ICAM2 HHEX ACTL6A ALKBH7 ANKRD37 PYROXD2 CHAC1 JAML GPER1 GSDME JMJD1C SETDB2 FCSK DUSP10 SNX33 GPD1L UPF1 MRC2 PEX3 CYLD CREB5 SOCS2
RELB HDGFL3 MAN2B1 WAC MICAL1 ADAMTS12 PDGFB CD7 TRO FLI1 NID2 SH2D3C PCOLCE RNASEH2C DDX17 TMEM100 GPC4 CLPB STK39 TESK1 SPX MAPRE3 ETV5 MBOAT2 DYNC1H1
KHDRBS1 NPTN AP3B1 ZNF449 GFPT2 WDR4 SLC25A46 CIRBP SLC19A2 LSP1 PRKG1 MGAT1 ACIN1 MED14 ARMC2 RALB ZNF646 MMP19 ABCG1 SLA USP53 ATP6V0B EPAS1 COL6A2 FAM219B
LMNB2 PODXL TNS1 PPP1R13B SLC39A10 TNPO2 THRA PFKP PAM16 SEPTIN4 IER3 PPP1R1B NUP214 NRIP1 PSMF1 OARD1 C1QTNF1 CLDND1 CD59 MYRF INTS11 NTHL1 DNM2 YARS1 ABLIM3
CCDC68 USP25 ITGAE PEMT ADARB1 SLC19A1 LRRK2 ERG UPP1 AEBP1 ZNF512 CPB1 PPFIA3 APRT GPR137B CALCOCO1 PLCD1 DOCK2 PFKL NUCB1 TMX3 PDLIM2 OBSL1 IL11RA PHF1
YPEL5 NFIX JPT1 PITRM1 TTC28 RCL1 PNKP B4GALT3 SNX24 EIF2B5 FOSL2 G6PD PRPF39 AUP1 FAM120C SH3BP5L SIGLEC24P KLHL29 POC1B HES6 SPATA20 UGP2 KALRN SPTAN1 COPG2
PLS3 RAC3 TMEM175 TEX10 CDC42EP3 FAM3A ARF3 VPS13B NFATC1 GNG2 AMPH NAA20 CYREN ALG2 RESF1 MT1X PRICKLE4 ZDHHC4 SORBS1 KLC2 MBP TSTD2 HEY1 GLYCTK TYW3
STON1 SLC35A2 SCARB1 RTN4 LCN10 STK3 SLIT3 HTATIP2 NR2C1 CADM3 MECOM CHD9 HIC1 IFT43 PHF21A LGALS8 EML1 SLC66A2 TAX1BP1 TRIM26 DOCK6 ALDH1A3 DIAPH2 KLHL36 ANGEL1
ARHGAP12 HNRNPM RFX2 IL24 SPAG4 ANXA6 MCEMP1 SMCHD1 CMC1 CBLL2 TMEM165 PLAAT5 CENPV MBD5 NENF FLNB N4BP2L2 GATM RNASET2 PDLIM4 NAALAD2 CDC73 B4GALT2 SYNGAP1 GLDN
MPG IQSEC2 HOOK2 ATG5 TMEM237 KCNMA1 PRCD DGAT1 PTGS1 DIAPH1 NXPH3 ANKRA2 DNAAF2 CCNG2 ARHGEF3 CPAP PCGF2 LMNB1 PLEKHG1 INPP4B MELTF ATP2A2 THAP2 HCLS1 SLC39A3
LMF1 NHLRC3 MID1IP1 ATP5F1E SELENBP1 TSC22D2 SORL1 TEX2 FANCG NLK WDSUB1 BUB3 ATG4D SESN1 TNFAIP2 CDH24 BIN1 INF2 POC5 MED16 RASAL2 MAEA COG4 SMARCD2 DIXDC1
NEXN FUBP1 CRADD GRAMD4 CLTC PNP NSMAF XPC RAB11FIP5 RAB5IF ARHGAP6 CLIC3 MPP1 HAGH CYTH1 HDAC3 ACACA MXD4 ITGA6 TLN1 HLA-DQB2 HOXA3 CNN1 STK36 MTERF2
FPGS USP2 TMEM248 SLC7A6 TOM1 MIGA2 HDDC3 MPZ NMT1 ZXDC MAMLD1 MAP3K12 SLC4A4 RCN2 HOXB2 BRAT1 ABI3BP MYH14 PRRT4 INO80E ARHGEF10L CABIN1 PPM1G FXR1 MXRA8
SH3D19 RHBDD2 ZFC3H1 RER1 TMEM63A HECW2 CDKN1C FMNL2 CTSA SLC7A4 PDE9A EPC1 SERPINE2 XPR1 SMG6 SUPT5H BABAM2 SPHK2 CD44 NSD3 CAMTA2 SIKE1 BACE1 SH3BP4 STX4
SPIDR CHST11 SLC25A28 HEBP2 SNX13 GFER YIPF1 CAPN1 CD37 SLCO4A1 EPS15L1 TBCD LIMCH1 JCAD RRP12 PTPRS FBXW5 UBXN1 TUT7 MRPL55 AVIL ADAMTSL4 AKAP12 DYSF TMUB1
ADORA1 SMAD6 DHPS UBE2D1 MAP7D1 PLB1 CYP2R1 PFKFB3 KCNAB1 RBBP8 COL16A1 RUFY1 MRAP QTRT1 HRAS PLCB2 RASSF1 CHTOP ABHD16A HGF TXLNA ADORA3 NOL3 PTPRE ADNP
IL18BP FOSB RPGR FOS KLK11 WIPF1 MAP3K11 SMYD3 SH3BGR RTN2 ATP6V1C1 PCDH18 SULF2 MAMDC4 SMG9 TOE1 TACC1 GBE1 ZC3H13 NUDT7 PPP6R1 CXCL12 AOX1 CASC3 WNT2B
MRAS ABCA5 CALU CRMP1 SLC39A7 PIEZO1 FBXO22 WRAP73 TMTC1 PARM1 SPOCK2 PMEPA1 AFAP1L2 FST NAF1 FGR GSTT1 ETS1 PCNX1 SIGLEC1 PTPN6 RRAGD PYM1 CFL2 UBR7
MRPS34 ANKH INTS15 HNMT ZBTB1 NCKAP1L ASPNAT MEF2D FOXK2 NPNT POLD1 GALC SMARCA2 SEMA4A MBNL1 SKIC8 GATB TCF4 KIAA1755 CPZ ALB MALT1 HLA-DQB1 MAGI1 RAPGEF1
STXBP2 KANK3 MFSD12 ZNF76 RORA NDST2 BBS7 STARD5 ICA1 L3MBTL3 SLC35B2 TBC1D8 NINJ2 KLK1 ATF3 MBTPS1 LMNA TMBIM6 LRRC23 CST3 CD47 DLEC1 FN3K SPSB1 UNC119
LTO1 SLC12A9 ZBTB7A SH3BP1 CRYAB DTX3 ATXN2 NCALD ITM2B NDRG1 IP6K2 PPP2R1B MPDZ TNIP1 ACADVL MECP2 ZNF800 INPP5K CORO7 PTGER3 FRYL EBF4 TTC17 IPO11 PTBP1
MINDY3 SAT1 LENG8 CA12 PCED1A CSTF3 JADE2 FAM120B MYO1E HSPA14 GAK CCND3 MYO18A RIN2 NEDD9 ALDH1L1 MNDA ANKRD9 GIT1 MYO1B PPP1R12A PEX19 ALG8 FCMR PHF19
ARHGAP45 TNMD CTDP1 PCK1 MAP2 LRBA SCAPER SRSF1 SLC9A1 SAAL1 CARD10 RAB40C PHF7 BICD2 ACOX2 CALHM6 PREB ABR SHKBP1 MYH11 SLC44A1 TYMP FGD3 TK2 PLEKHA1
IL17D CCDC9 TSPAN8 WDR33 ALS2 N4BP1 MZF1 FBXL19 DMD RBFOX2 MAP2K7 ACSS3 GADD45B PKIG TAPBPL PYHIN1 ST6GAL1 IL10RA MCOLN1 FHIP1B GLA SELP TTYH3 DMXL1 IFI27
CALML4 CAMK2D CISD3 TLN2 IL16 PITPNA DENND2B RNF217 GMDS PSMA3 NEURL2 VCAM1 CNNM3 OTUD5 ARL15 FBXO3 IMMP2L PDLIM7 PPP1R14A CHAMP1 SLC41A1 VAMP4 SARM1 TNNC2 C1S
CNR1 SLCO3A1 KLF6 SLC4A2 DUSP6 CD53 CREBZF HOXD8 SORBS2 RAP1GDS1 THNSL2 WDFY3 RIPOR2 GFUS TRMT1 TNFRSF8 EPC2 ADD3 CAPZB DNAJB11 GOLT1B CCDC88C HECTD3 ANK3 PNKD
NEDD4L CBY1 ANAPC5 TPPP3 PNISR THBS2 ENOPH1 TGIF1 SSH3 HR KDM4C SLC25A25 CNOT1 RBPMS TRAF1 ACSF2 BCL6 RIC8B ITM2A VPS13C TBC1D25 TDRD7 KMT5B USP16 FAM20A
RAPGEF3 ADAM15 ARMC6 ARIH1 BID TEDC1 ANO9 EPS8L1 CDK16 XPO5 TUT1 ADGRL2 CRBN FKBP10 DENND1C CMIP NCF4 EPB41L3 ST6GALNAC6 HDAC8 PDXP UBL7 SLC52A1 TMEM132C PEPD
PIBF1 SGK2 SLC5A6 EVA1B ADGRG1 RAB18 MITF TMEM164 NT5C ZGPAT KCTD10 MKKS CACNA1H SIK3 CDK13 MEIS1 COL6A3 SMARCA1 HIPK2 SELE FNDC4 BATF2 OSBPL1A PLEKHG5 ATOH8
RNF41 ZNF580 DGKD MTARC2 SLC1A5 PDZRN3 BNIP2 POMC SCN4B GPR146 PPP1R3F HIPK3 MAP4K4 ST6GALNAC3 NAT14 ALS2CL ASCC3 ARID5A ATG4B ZNF185 TEAD4 TSTD1 PPFIA1 MCM9 PTPRB
MXD1 CDK5RAP2 POFUT4 NOSTRIN EIF2AK3 UCK2 ADCY5 ABCB6 TIMP1 CEP89 ATF7IP AFAP1L1 TCF12 PHF8 RAPGEF5 SH2B2 CTNNB1 PTGES2 DIPK1B PTTG1IP SLC25A35 CCN5 LDLRAD4 CRTC1 RHOBTB1
IFI27L1 G6PC3 DDX5 COL5A1 USP38 SLC75A1 ZNF274 PRRT1 ALAS1 CYFIP2 PC TRAF3 AMDHD2 PPM1A PTPA DCTN1 THAP4 ERCC2 ABHD3 PRDM1 CD79B SDF4 SLC43A3 EVL PRRC1
CHN2 GSN PHF14 CRLS1 S100A16 DNAJA2 SRSF7 TSC22D3 DCN FAM20C MED25 VEGFA SLC25A18 YTHDF3 AGPAT3 LYNX1-SLURP2 PGRMC2 SMARCD3 WAPL LONRF1 CA11 GNAI1 CFAP410 RUNX3 ACSL3
DAXX MSR1 PQBP1 RABGGTA RNF214 U2SURP LDHB THBS1 OSGEPL1 NLE1 CLPTM1 ACAA1 PRPF38B KLF3 ITIH4 SIGLECL1 ARV1 TSPAN2 CRY1 HLF MAPK13 ANXA1 TMEM259 TMEM144 CASTOR1
ACP5 CLINT1 GBP2 KDM2A ATP6V0E2 ECM1 NMNAT2 RTTN ACY1 LPCAT1 ZNF423 CCNH EPG5 TRPC4AP WFDC2 NFKBIA GMPR2 PPP6C SEPTIN6 ZBTB16 GFRA1 CZIB TCF7L2 RAB17 LIN37
LNPEP MYL6B ZMAT1 IL2RG MID2 TBXAS1 ECH1 PHLDB2 CLEC10A PER1 MYOF RC3H2 PNPLA2 XPO1 MRTFB ARID4B POLN MSLN PROSER2 HDC NELFE AVL9 SLC38A10 PIGG CDK17
TBCE KLF2 JAG2 TMTC2 KLHL9 RAB30 GRB14 ID1 PHLDB1 CAB39L WDR54 PMP22 PDZD2 LRPPRC ARHGEF10 EHBP1 VSIG4 RARA VAC14 TRABD CFI FGF1 ACSS2 EDNRA TRAPPC8
RINT1 SH3GLB1
